Gene set: acetylate
Species: Homo sapiens
Database: Harmonizome dataset GeneRIF Biological Term Annotations
Set type: biological term
Association: gene-biological term associations from literature-supported statements describing functions of genes
Measurement: association by literature curation

Genes (11):
- CREBBP (CREB binding lysine acetyltransferase)
- MXI1 (MAX interactor 1, dimerization protein)
- EP300 (EP300 lysine acetyltransferase)
- KAT2B (lysine acetyltransferase 2B)
- TCF15 (transcription factor 15)
- NAA60 (N-alpha-acetyltransferase 60, NatF catalytic subunit)
- TAF5L (TATA-box binding protein associated factor 5 like)
- CDKN2B (cyclin dependent kinase inhibitor 2B)
- KLF5 (KLF transcription factor 5)
- MYC (MYC proto-oncogene, bHLH transcription factor)
- TGFB1 (transforming growth factor beta 1)
